# nucleoside phosphate binding

Organism: Arabidopsis thaliana
Source: Gene Ontology annotations
Aspect: molecular function
Further genes annotated only to more specific terms: 2719
Evidence codes: IEA electronic annotation

Binding to nucleoside phosphate.

Genes annotated directly (1):
- ZWI (kinesin-like calmodulin-binding protein (ZWICHEL)): enables, IEA

Identifier: GO:1901265
Parent terms: is a binding
Child terms with annotated genes: nucleotide binding (2714); purine ribonucleoside triphosphate binding (2228); acyl-CoA binding (6)
